microRNA set: GO0008013 beta catenin binding
Species: Homo sapiens
Database: miEAA, miRWalk GO mature

microRNAs (136):
hsa-let-7a-5p, hsa-let-7b-5p, hsa-let-7c-5p, hsa-let-7e-5p, hsa-miR-1-3p, hsa-miR-100-5p, hsa-miR-101-3p, hsa-miR-103a-3p, hsa-miR-106b-5p, hsa-miR-10a-5p, hsa-miR-10b-5p, hsa-miR-122-5p, hsa-miR-124-3p, hsa-miR-125b-5p, hsa-miR-128-3p, hsa-miR-1296-5p, hsa-miR-1301-3p, hsa-miR-1303, hsa-miR-130a-3p, hsa-miR-130b-5p, hsa-miR-133b, hsa-miR-135a-5p, hsa-miR-135b-5p, hsa-miR-137-3p, hsa-miR-138-5p,
hsa-miR-140-5p, hsa-miR-141-3p, hsa-miR-145-5p, hsa-miR-148a-3p, hsa-miR-148b-3p, hsa-miR-149-5p, hsa-miR-150-5p, hsa-miR-155-5p, hsa-miR-15a-5p, hsa-miR-15b-5p, hsa-miR-16-5p, hsa-miR-17-3p, hsa-miR-17-5p, hsa-miR-181a-5p, hsa-miR-181b-5p, hsa-miR-181d-5p, hsa-miR-182-5p, hsa-miR-183-5p, hsa-miR-185-5p, hsa-miR-186-5p, hsa-miR-18a-5p, hsa-miR-18b-5p, hsa-miR-192-5p, hsa-miR-193b-3p, hsa-miR-194-5p,
hsa-miR-196a-5p, hsa-miR-199a-3p, hsa-miR-199a-5p, hsa-miR-19a-3p, hsa-miR-19b-3p, hsa-miR-200a-3p, hsa-miR-200b-3p, hsa-miR-200c-3p, hsa-miR-204-5p, hsa-miR-206, hsa-miR-20a-5p, hsa-miR-20b-5p, hsa-miR-21-5p, hsa-miR-210-3p, hsa-miR-211-5p, hsa-miR-215-5p, hsa-miR-216a-5p, hsa-miR-216b-5p, hsa-miR-217-5p, hsa-miR-22-3p, hsa-miR-221-3p, hsa-miR-222-3p, hsa-miR-23b-3p, hsa-miR-24-3p, hsa-miR-25-3p,
hsa-miR-26a-5p, hsa-miR-26b-5p, hsa-miR-27a-3p, hsa-miR-27b-5p, hsa-miR-296-3p, hsa-miR-29b-3p, hsa-miR-29c-3p, hsa-miR-302c-3p, hsa-miR-30a-3p, hsa-miR-30a-5p, hsa-miR-30c-5p, hsa-miR-31-5p, hsa-miR-320a-3p, hsa-miR-320b, hsa-miR-320c, hsa-miR-324-5p, hsa-miR-328-3p, hsa-miR-331-3p, hsa-miR-335-5p, hsa-miR-337-3p, hsa-miR-340-5p, hsa-miR-342-3p, hsa-miR-34a-5p, hsa-miR-34b-3p, hsa-miR-34b-5p,
hsa-miR-34c-5p, hsa-miR-374a-5p, hsa-miR-375-3p, hsa-miR-378a-3p, hsa-miR-378a-5p, hsa-miR-3928-3p, hsa-miR-423-3p, hsa-miR-423-5p, hsa-miR-425-5p, hsa-miR-429, hsa-miR-433-3p, hsa-miR-449a, hsa-miR-449b-5p, hsa-miR-454-3p, hsa-miR-455-3p, hsa-miR-484, hsa-miR-488-5p, hsa-miR-559, hsa-miR-562, hsa-miR-605-5p, hsa-miR-615-3p, hsa-miR-652-3p, hsa-miR-661, hsa-miR-7-5p, hsa-miR-744-5p,
hsa-miR-760, hsa-miR-769-3p, hsa-miR-877-3p, hsa-miR-877-5p, hsa-miR-9-5p, hsa-miR-92a-3p, hsa-miR-93-3p, hsa-miR-93-5p, hsa-miR-935, hsa-miR-98-5p, hsa-miR-99a-5p
